# OXYTETRACYCLINE ANHYDROUS

Organism: Homo sapiens
Source: DGIdb

Targets (20):
- APEX1 (apurinic/apyrimidinic endodeoxyribonuclease 1): DTC
- BAZ2B (bromodomain adjacent to zinc finger domain 2B): DTC
- CBX1 (chromobox 1): DTC
- EHMT2 (euchromatic histone lysine methyltransferase 2): DTC
- FEN1 (flap structure-specific endonuclease 1): DTC
- GLS (glutaminase): DTC
- HIF1A (hypoxia inducible factor 1 subunit alpha): DTC
- KAT2A (lysine acetyltransferase 2A): DTC
- KDM4A (lysine demethylase 4A): DTC
- MAPT (microtubule associated protein tau): DTC
- MRPL36 (mitochondrial ribosomal protein L36): inhibitor; ChEMBL
- PLK1 (polo like kinase 1): DTC
- POLB (DNA polymerase beta): DTC
- POLH (DNA polymerase eta): DTC
- POLK (DNA polymerase kappa): DTC
- RECQL (RecQ like helicase): DTC
- RPSA (ribosomal protein SA): inhibitor; ChEMBL
- SOD1 (superoxide dismutase 1): DTC
- THRB (thyroid hormone receptor beta): DTC
- WRN (WRN RecQ like helicase): DTC
